Organism: Homo sapiens
Source: Gene Ontology annotations
Aspect: biological process
Evidence codes: IDA direct assay

Genes annotated directly (1):
- XCL1 (X-C motif chemokine ligand 1): involved in, IDA PMID:9029087

GO term: mature natural killer cell chemotaxis
The directed movement of a mature natural killer cell guided by a specific chemical concentration gradient. Movement may be towards a higher concentration (positive chemotaxis) or towards a lower concentration (negative chemotaxis). A mature natural killer cell is a natural killer cell that is developmentally mature and expresses a variety of inhibitory and activating receptors that recognize MHC class and other stress related molecules.
Identifier: GO:0035782
Synonyms: activated natural killer cell chemotaxis
Parent terms: is a natural killer cell chemotaxis
